Organism: Rattus norvegicus
Source: Gene Ontology annotations
Aspect: molecular function
Evidence codes: IBA biological aspect of ancestor; ISO sequence orthology

Genes annotated directly (3):
- Osmr: contributes to, IBA; ISO | enables, ISO
- Lifr: contributes to, IBA; ISO | enables, ISO
- Il6st (interleukin 6 cytokine family signal transducer): contributes to, ISO | enables, ISO

GO term: oncostatin-M receptor activity
Combining with oncostatin-M and transmitting the signal from one side of the membrane to the other to initiate a change in cell activity.
Identifier: GO:0004924
Parent terms: is a cytokine receptor activity
